# histone H3K4 trimethyltransferase activity

Organism: Dictyostelium discoideum
Source: Gene Ontology annotations
Aspect: molecular function
Evidence codes: IEA electronic annotation; ISS sequence or structural similarity

Catalysis of the reaction: L-lysyl4-[histone H3] + 3 S-adenosyl-L-methionine = 2 H+ + N6,N6-trimethyl-L-lysyl4-[histone H3] + 3 S-adenosyl-L-homocysteine. This reaction is the successive addition of three methyl groups to the unmethylated lysine residue at position 4 of histone H3, producing histone H3K4me3.

Genes annotated directly (1):
- set1 (SET domain-containing protein): enables, IEA; ISS

Identifier: GO:0140999
Synonyms: histone H3K4 trimethylase activity; histone lysine N-trimethyltransferase activity (H3-K4 specific)
Parent terms: is a histone H3K4 methyltransferase activity
